# CENPA (centromere protein A)

Organism: Homo sapiens
Source: ChEA3 tissue library, circulatory
Content: genes co-expressed with the factor in samples of this tissue

Co-expressed genes (300):
KIF4A, KIFC1, CDC25C, TPX2, DEPDC1B, OIP5, AURKB, SPAG5, AURKA, ZWINT, CDC45, PLK1, NCAPG2, TACC3, MELK, CCNB1, KIF22, CDKN3, HJURP, NCAPH, CDCA8, BUB1, MCM7, GINS2, BIRC5,
CDC20, ASF1B, DTYMK, DSN1, NDC80, GTSE1, MTFR2, MCM3, CDCA3, CDCA5, PSRC1, TUBA1B, KIF23, CCNB2, PRIM1, RPA1, SACK1D, POC1A, FEN1, MCM5, XRCC6, RFC5, DNAJC9, RRM2, ESPL1,
FBXO43, CDC6, RACGAP1, TK1, TCF19, SAPCD2, FOXM1, RFC2, UBE2C, EZH2, GMNN, CENPH, TIMELESS, NEK2, MCM6, TYMS, BUB1B, STIL, FANCA, KIF18B, PIMREG, PTTG1, INCENP, ORC1, CENPN,
TROAP, RCC1, DDX12P, PCNA, UNG, ERCC6L, RHNO1, HYLS1, NUF2, PRC1, LIG1, SSRP1, CHAF1A, SAE1, TUBB4B, EXO1, TRIP13, POLE2, CHAF1B, PA2G4, FBXO5, SUV39H1, RFC4, RMI2, MCM4,
MCM2, TTK, EXOSC10, NCAPD2, MAD2L1, UBE2T, RANBP1, KIF15, CSE1L, MND1, SKA3, NUP85, PBK, DONSON, CDCA2, RAD51, RP11-22B23.1, PSMC3, KIF2C, RAD51AP1, MTHFD1, NCAPD3, NUSAP1, KIF20A, MSH2,
SNRPB, RFWD3, NASP, TUBA1C, H2AX, TMEM106C, JPT2, FANCG, DDX11, RPA2, MYBL2, PAQR4, SLC25A5, ACTL6A, KIF24, HMGB3, E2F1, PIF1, DTL, CKS1B, GOT2, TRAIP, CKAP2L, YBX1, CENPW,
CENPM, APOBEC3B, MRTO4, POLE3, CDCA7, LIN9, CHTF18, DCLRE1B, KIF18A, CCNF, PKMYT1, MGME1, NELFCD, WRAP53, TOP2A, NDC1, HASPIN, PPIH, WDR62, NUP93, TICRR, TCOF1, WDR5, BLM, LAS1L,
CEP55, COQ3, SF3A3, CDT1, DNMT1, CCT5, HAUS1, POLA2, NOP56, ALYREF, ECT2, HMGN2, NUP107, CIAPIN1, NEIL3, PRDX1, CCT2, RUMY3, HDGF, SHMT1, CCDC34, PSMC3IP, CDCA4, STMN1, PARP2,
CDC25A, CSTF2, CIT, LDHB, DLGAP5, CEP85, CDK1, ATP5F1B, SPC25, PARP1, ATAD2, CENPF, RECQL4, NCAPG, C5orf34, RHEBL1, CDK2, LSM2, DYNC2I2, CTNNBL1, SHCBP1, CTD-2116N17.1, KPNA2, DAZAP1, TEDC2,
E2F2, UBE2S, DBF4B, GINS3, MCM10, DCTPP1, DKC1, DDX39B, SNRPA, PLK4, COPS3, NCAPH2, TIMCC, TUBG1, ARHGAP11A, POLD1, CENPO, MKI67, BCL2L12, PPP1CA, RNASEH2A, AUNIP, BUD13, HROB, HSPD1,
RRM1, KIF11, DDIAS, FAM81A, CCT4, DROSHA, RFC3, FANCI, MRPS15, FBL, ETV4, PAFAH1B3, TMPOP2, ATP5MC1P4, CDKN2C, RAN, HNRNPAB, TTF2, C19orf48P, TSFM, FOXRED1, ENO1, C1QBP, EBNA1BP2, CHRNA5,
HNRNPM, POLE, GPRIN1, MXD3, DHFR, UBR7, NHP2, BORA, CCT7, NUDC, SAAL1, BANF1, PTGES3, RUMY2, MT1E, EXOSC2, HMMR, CHEK1, MAPRE1, CYB5B, GLOD4, LRR1, BRCA1, PRELID1, PHB1
